LINC02150
Homo sapiens, Enrichr library lncHUB lncRNA Co-Expression

Set type: genes whose expression correlates most with the named gene across public RNA-seq samples
Resource: https://amp.pharm.mssm.edu/lnchub/

Genes (100):
- USP17L19 (ubiquitin specific peptidase 17 like family member 19)
- GAD1 (glutamate decarboxylase 1)
- DRC11L (dynein regulatory complex subunit 11 like)
- DCDC1 (doublecortin domain containing 1)
- ELOA3DP (elongin A3 family member D, pseudogene)
- OR13C8 (olfactory receptor family 13 subfamily C member 8)
- DUX4 (double homeobox 4)
- POTED (POTE ankyrin domain family member D)
- NPY5R (neuropeptide Y receptor Y5)
- DENND1B (DENN domain containing 1B)
- USP17L12 (ubiquitin specific peptidase 17 like family member 12)
- USP17L22 (ubiquitin specific peptidase 17 like family member 22)
- USP17L18 (ubiquitin specific peptidase 17 like family member 18)
- TSC1 (TSC complex subunit 1)
- USP17L30 (ubiquitin specific peptidase 17 like family member 30)
- C2orf92 (chromosome 2 open reading frame 92)
- BTRC (beta-transducin repeat containing E3 ubiquitin protein ligase)
- USP17L26 (ubiquitin specific peptidase 17 like family member 26)
- CT62 (cancer/testis associated 62)
- OR51M1 (olfactory receptor family 51 subfamily M member 1)
- FAM221B (family with sequence similarity 221 member B)
- OR6F1 (olfactory receptor family 6 subfamily F member 1)
- PPP5D1P (PPP5 tetratricopeptide repeat domain containing 1, pseudogene)
- USP17L20 (ubiquitin specific peptidase 17 like family member 20)
- USP17L10 (ubiquitin specific peptidase 17 like family member 10)
- OR5W2 (olfactory receptor family 5 subfamily W member 2)
- IQCF2 (IQ motif containing F2)
- TEX53 (testis expressed 53)
- CIMAP1A (ciliary microtubule associated protein 1A)
- APC (APC regulator of Wnt signaling pathway)
- OR8B12 (olfactory receptor family 8 subfamily B member 12)
- ZDHHC17 (zDHHC palmitoyltransferase 17)
- NBPF6 (NBPF member 6)
- OR13J1 (olfactory receptor family 13 subfamily J member 1)
- LRRC37A3 (leucine rich repeat containing 37 member A3)
- ARHGEF7 (Rho guanine nucleotide exchange factor 7)
- CCDC116 (coiled-coil domain containing 116)
- ELOA3BP (elongin A3 family member B, pseudogene)
- OR5AR1 (olfactory receptor family 5 subfamily AR member 1)
- USP17L24 (ubiquitin specific peptidase 17 like family member 24)
- POLN (DNA polymerase nu)
- OR2F2 (olfactory receptor family 2 subfamily F member 2)
- USP17L17 (ubiquitin specific peptidase 17 like family member 17)
- KIF5C (kinesin family member 5C)
- CYP46A1 (cytochrome P450 family 46 subfamily A member 1)
- OR2AJ1 (olfactory receptor family 2 subfamily AJ member 1)
- OR1S1 (olfactory receptor family 1 subfamily S member 1)
- DEFB136 (defensin beta 136)
- OR10K2 (olfactory receptor family 10 subfamily K member 2)
- OR10C1 (olfactory receptor family 10 subfamily C member 1)
- CDCP2 (CUB domain containing protein 2)
- OR5A2 (olfactory receptor family 5 subfamily A member 2)
- CCT8L2 (chaperonin containing TCP1 subunit 8 like 2)
- USP17L11 (ubiquitin specific peptidase 17 like family member 11)
- USP17L2 (ubiquitin specific peptidase 17 like family member 2)
- OR10AG1 (olfactory receptor family 10 subfamily AG member 1)
- ELOA3P (elongin A3, pseudogene)
- NOS1AP (nitric oxide synthase 1 adaptor protein)
- RIMS1 (regulating synaptic membrane exocytosis 1)
- HMBOX1 (homeobox containing 1)
- REELD1 (reeler domain containing 1)
- OR14J1 (olfactory receptor family 14 subfamily J member 1)
- OR8U3 (olfactory receptor family 8 subfamily U member 3)
- ARHGAP32 (Rho GTPase activating protein 32)
- ZNF510 (zinc finger protein 510)
- ZNF814 (zinc finger protein 814)
- OR13G1 (olfactory receptor family 13 subfamily G member 1)
- OR6K6 (olfactory receptor family 6 subfamily K member 6)
- OR1S2 (olfactory receptor family 1 subfamily S member 2)
- MRGPRG (MAS related GPR family member G)
- USP17L23 (ubiquitin specific peptidase 17 like family member 23)
- PEX5L (peroxisomal biogenesis factor 5 like)
- STH (saitohin)
- KRTAP1-4 (keratin associated protein 1-4)
- FOXD4L4 (forkhead box D4 like 4)
- MATCAP1 (microtubule associated tyrosine carboxypeptidase 1)
- USP17L28 (ubiquitin specific peptidase 17 like family member 28)
- SLC22A5 (solute carrier family 22 member 5)
- USP17L13 (ubiquitin specific peptidase 17 like family member 13)
- USP17L29 (ubiquitin specific peptidase 17 like family member 29)
- USP17L7 (ubiquitin specific peptidase 17 like family member 7)
- TAS2R16 (taste 2 receptor member 16)
- IFNA4 (interferon alpha 4)
- USP17L25 (ubiquitin specific peptidase 17 like family member 25)
- NEK10 (NIMA related kinase 10)
- USP17L27 (ubiquitin specific peptidase 17 like family member 27)
- USP17L15 (ubiquitin specific peptidase 17 like family member 15)
- POTEC (POTE ankyrin domain family member C)
- GREB1L (GREB1 like retinoic acid receptor coactivator)
- LITAFD (LITAF domain containing)
- ZNF84 (zinc finger protein 84)
- USP17L21 (ubiquitin specific peptidase 17 like family member 21)
- OR4X1 (olfactory receptor family 4 subfamily X member 1)
- OR4K15 (olfactory receptor family 4 subfamily K member 15)
- NBPF4 (NBPF member 4)
- USP17L5 (ubiquitin specific peptidase 17 like family member 5)
- ANKS1B (ankyrin repeat and sterile alpha motif domain containing 1B)
- TBC1D26 (TBC1 domain family member 26)
- MAPT (microtubule associated protein tau)
- KIF3A (kinesin family member 3A)
